Organism: Mus musculus
Source: Alliance of Genome Resources disease annotations
Evidence codes: IEA electronic annotation

Associated genes (1):
- C2cd3 (C2 calcium-dependent domain containing 3): implicated via orthology, IEA based on C2CD3 (Hsa)

Disease: orofaciodigital syndrome XIV
An orofaciodigital syndrome that is characterized by severe microcephaly, trigonocephaly, severe intellectual disability and micropenis, in addition to oral, facial and digital malformations (gingival frenulae, lingual hamartomas, cleft/lobulated tongue, cleft palate, telecanthus, up-slanting palpebral fissures, microretrognathia, postaxial polydactyly of hands and duplication of hallux) that has material basis in homozygous or compound heterozygous mutation in the C2CD3 gene on chromosome 11q13.
Identifier: DOID:0060958
Synonyms: C2CD3-RELATED CONDITION; C2CD3-RELATED DISORDERS; OFD14; orofaciodigital syndrome 14; OROFACIODIGITAL SYNDROME TYPE 14
Parent terms: is a autosomal recessive disease; is a orofaciodigital syndrome
